Regulon: HB24 binding targets (part 2 of 2)
Species: Arabidopsis thaliana
Database: Plant Cistrome DAP-seq (O'Malley et al. 2016)
Family: ZFHD
Product: homeobox protein 24
GEO sample: GSM1925738
Assay: DAP-seq on PCR-amplified, unmethylated leaf genomic DNA
Peaks: 16560
Target rule: peak summit from 1,000 bp upstream to 200 bp downstream of the gene start

Genes with a peak near their start, continued:
RABA5b, AT1G21830, AT1G54575, AT1G64140, LEA3, COR413-PM1, GAUT14, AT1G32530, MAC3B, PUB45, AT1G02060, AT5G44705, AT1G65342, AT2G20595, WAK1, AT1G26773, PDIL1-5, AT2G02700, AT5G17360, ZCF61, AT5G61970, AT1G67210, AT2G33780, TCX2, AT5G63230,
AT5G43830, QWRF8, AT1G05990, AT2G04115, AGD13, AT2G36580, AT3G10415, AT4G30090, RALFL10, GAE2, AT1G18780, AT5G26840, AT1G76520, TTG1, AT5G23903, PIRL1, AT4G38690, AT1G10350, TTG2, AT1G79030, FUS6, AT1G20970, PIN6, AT2G16270, emb1273,
DTA2, VTC2, AT2G05294, OFP2, GTG1, AT5G53090, PSKR1, MYB117, AT4G08580, AT4G10360, BBX27, SWEET7, MIR403, AT1G78520, TET4, AT2G22955, CYP71B19, AT1G68070, AT5G65360, AT2G15560, AT3G27110, AT1G10190, AT5G51490, AT3G60560, AT2G14510,
AT5G02230, AT2G28010, BRD4, QRT2, AT1G53285, AT2G23020, AT3G45710, AT5G06670, HB-2, TLP6, CPL3, AT2G19410, AT3G05990, AT3G50835, AT3G19370, WRKY4, AT2G04800, AT2G43670, LCR29, MYB121, AT4G03030, AT1G03830, SCAMP5, AT5G58530, AT5G39581,
AT2G14378, AT1G70770, AT1G06135, AT3G13990, AT2G04740, FBH1, AT1G31720, CRK25, AT2G18360, EMB3113, AT5G59732, SBP1, GRF2, AIB, ZF2, AT1G69825, SHM4, AT3G22910, AT5G42146, AT1G53345, AT2G41920, PEP7, AT3G05110, AT3G57450, DMR6,
AT1G31790, AT1G11925, AT5G56350, AT5G59000, AT1G75360, AT2G31040, AT3G45850, AT4G22720, RPA1A, GAE6, IAA10, LAC12, AT3G05525, MIR166f, ERF53, AT3G14380, AT3G22260, AT5G35680, AT1G77840, AT1G12600, AT3G23910, CYP714A2, AT5G39645, SAB, AT4G22110,
AT1G15010, AT5G55660, AT3G46810, AT2G24130, AT1G48060, AT3G17800, AT1G17350, AT2G18830, AT4G14020, AT1G53282, AT3G32980, AT3G50020, AT3G26510, AT3G22700, AT5G42760, AT4G39753, LBD37, AT5G62370, AT1G01170, UBC31, BETA-VPE, EULS3, MYB108, ATM1, AT3G28790,
ASD2, AT2G17880, AT5G40270, AT3G22810, BBX29, HHP4, AT1G60400, LCR40, ANN6, AT5G40595, AT3G10185, AT5G37475, AT3G32050, AT5G53140, TIC, HB24, AT1G06450, AT2G17845, AT1G76892, AT5G08010, AT1G45688, HSD6, TBL10, AT2G16881, PUM10,
AT2G32340, AT5G35735, SWEET8, BSK3, RKL1, AT1G66850, AT1G51910, AT5G38310, HDG4, AT2G43660, ABCC12, MRB1, GALS3, DUF7, AT5G03130, RPT2, AT5G60335, TSK, AT2G05914, KUP6, AT1G60460, BZS1, AT3G05810, AT3G16432, AT3G23530,
AT2G35280, DXPS1, AT3G23060, AT2G10537, CCB4, AT5G44360, TSC10B, CRC, FH4, AT5G25170, AT3G25400, AT5G13980, AT3G24517, AT3G21940, AT1G71200, AT1G10657, DOF1, IPK1, AT2G25697, AT3G23870, AT1G12672, AT1G26880, AT5G42310, AAE13, GSL8,
AT3G13160, AT1G09195, HMA4, AT2G16980, AT2G23672, AT4G24600, TRM34, AT1G68410, AT1G10740, HA2, NAC080, BRS1, AT1G71950, SPS2, MCM10, AT5G27340, AT3G22730, AT3G15810, MPK20, AT5G62570, AT4G39020, AT2G46620, AT1G60545, AT5G44572, AT3G26050,
TIM23-3, AT1G47740, GRF1, 4CL8, AT3G19310, EXPB2, AT1G34470, AT4G30540, FIM5, NPR1, DCP2, AT5G38010, PME44, BON3, AMT1;4, AT3G61200, AT3G45555, RRF, AT2G20463, COR413-PM2, ATM, AT3G48180, RWA1, CRK39, AT3G20850,
AT2G12900, AT1G76270, AT2G39980, AT1G26795, MAP70-5, PTP1, PIN5, NDL1, AT4G19110, AT2G40910, AT2G02720, PP2C52, AT1G71970, EXPA18, AT2G32470, CPFTSY, AT1G28815, AT4G19112, PAP13, AT3G45245, sks18, AT1G61900, AT5G46140, MLP31, RAN4,
GATL5, AT5G62770, AT5G10190, AT3G43890, PLDGAMMA1, TET13, AT3G14830, ALY4, AT5G04460, SAG20, AT2G41445, AT3G06180, AT4G14350, ABI5, AT5G01110, XTH17, MTM2, AT4G01890, AT2G22930, AT2G01667, AFP1, AT3G14920, GSTU3, MLP168, AT5G37360,
AT2G21300, AT4G32800, AT5G08200, FUM2, AT1G52070, AT2G34315, AT2G15610, AT3G27410, MBD9, AT2G37130, PBB2, AT1G68920, AT3G11591, AT5G20840, AT1G11655, NIR1, ACA.l, AT5G25990, PREP2, SNL5, ESK1, AT5G22920, SCRL26, AT2G21760, AT1G24140,
SUVH2, AT1G04390, AT2G32785, AT2G22960, AT2G37800, AT3G46600, AAE16, PP5.2, AT2G36650, AT5G60720, AT4G13780, AT5G23212, AT4G01410, AT3G10900, CLE22, AT5G19030, AT4G10845, AT5G25430, AT5G18490, ELF4-L2, ST4B, PSK6, HSFC1, AT5G66910, AT2G02880,
AT1G11550, PAP18, AT5G04840, ATPK7, VSR1, AT5G44690, RWP1, AT5G64342, AT3G57220, ESL1, AT3G56310, FLC, AT3G55580, AT2G34200, CSTF77, OBP2, AT5G17500, NAI2, NAC2, AT5G51030, CYN, AT3G05940, AT4G02180, NGA4, AT2G30990,
GSL04, AT1G73560, RRTF1, AT1G02305, VAR1, AT1G09510, RPI2, AT3G03700, AT3G51230, MEE47, WRKY41, BAT1, CRK37, RHA1, PNG1, EXO70H5, GT18, ASE3, AT4G17260, STY8, NF-YA3, AT1G03070, ARI14, AT2G43800, QWRF4,
NRT1.5, TBL3, AT1G64910, AT1G19160, AT3G29970, AT1G51980, AT3G54070, ARFD1A, AT3G45460, AT5G39850, AT3G24780, emb2171, AT5G38100, PRP3, AT1G43680, AT5G51560, AT4G32440, LURE1.1, AT2G31425, PRAF1, AT4G01580, AT1G67150, BT3, LPP2, AT3G55170,
AT4G35410, AT5G17820, NAC095, ABCB12, AT1G62760, AT1G07128, NAC074, XTH8, AT1G63010, AT2G22805, RBL5, AT1G79300, AT1G06100, AT3G03570, UNE1, FH8, AT4G37520, SQS1, AT3G46860, PMI2, AT5G04860, LCR86, CYP97A3, AT4G24805, AT5G40340,
MSBP1, AT3G03852, AT2G37290, AT2G22420, DAD2, AT3G45580, NET1C, MLO9, AT5G21060, GLC, iqd21, MYB85, AT5G18600, AT5G41620, LCV1, CID6, TAT7, AT3G22421, AT3G28720, AT5G49530, AT5G38710, UK/UPRT1, AT2G23910, GC5, SOL1,
AT4G29600, AT2G29800, AT1G04200, RAD51, CAM4, NIP3;1, RSR4, AT5G53490, AT5G37440, AT3G17155, AT3G01185, MKK5, AT3G44690, AT1G74088, VPS54, AT3G11680, AT4G03811, AT3G51150, VGT1, KCS20, AT1G27210, AT3G52561, AT1G27530, AT5G65480, UCNL,
NS2, PAT1, CYP702A5, AT3G46390, AT4G19970, MEE56, AT2G43860, AKR4C11, AT2G23900, AT1G22630, AT4G06701, AT4G28650, AT3G46850, AT2G24350, AT1G67025, AT5G27430, AT3G20640, AT4G17713, AT1G75717, AT1G53210, scpl10, AT2G44995, AT5G38790, PP2C74, AT5G43540,
AT4G00905, CYP76C3, AT1G11200, AT2G01240, AT1G35430, SR1, NANA, MYB89, AT1G15670, AT3G02100, AT5G05450, SPP1, AT2G19420, PnsB3, AT2G30810, NHL2, AT1G52560, AT4G33710, AT1G18470, RAD52-2, AT4G20320, SDH2-2, AT4G00300, PIP1;4, CID11,
AT4G18850, AT3G05685, AT2G32600, AGO1, PIL5, ARABIDILLO-2, AT1G11540, AT2G22821, AT1G72420, AT3G45252, AT3G24040, AT1G31130, AT5G49210, PDE135, AT4G00005, CAC2, SWEET12, AT4G22650, AT4G24630, AT5G40140, AT5G44770, AOC1, UTR6, RLK4, ECT9,
AT2G41380, MHK, AT1G49580, APK2B, CHX26, AT2G32360, AT3G18950, MOT1, VRN5, AGP14, VIP5, AT1G19968, AT5G53110, AT5G40800, LAZ5, AT5G35950, CNBT1, AZI1, AT5G12950, AT3G45630, AT1G11700, LCR63, AT1G10650, RBL2, AT2G19710,
RHD1, AT4G36860, AT3G15300, AT1G14048, AT3G10980, AT2G28200, AT1G58245, AT5G52820, AT1G66460, AT2G42480, STN7, AT2G22160, AT2G35310, LSH9, AT2G17850, AT5G16740, AT5G35695, PG2, AT5G60380, EXO70H1, AT3G09510, AT2G27710, AT2G41705, STS, AT1G61660,
AR192, AT3G29740, AT2G03370, AT3G03940, AT4G33110, AT3G46080, AT5G16120, MIR159c, AT3G59070, PRORP3, AT4G16610, AT5G26617, RRP41L, BUB3.2, DGK3, IOS1, DRM2, EDA39, AT1G09440, AT3G32904, AT1G75600, AT1G76810, AT1G22403, CNGC18, AT1G51030,
AT2G14070, TBL18, ERF71, AT5G48050, RFO1, CLE12, AIRP1, AT1G27850, AT3G43260, ORTHL, SDR1, SCD1, AT3G03510, AT2G11910, MTM1, AT5G56020, cpHsc70-2, AT5G22080, MYB68, AT5G51580, LCR72, MAPKKK20, AKR4C8, AT2G45340, AT2G39870,
PP2-A8, AT4G36790, AT2G20465, AT1G29100, AT5G54660, CP29, SPH1, AT1G56000, AT1G25320, NUB, TPS14, AT1G49260, MIR829, AT1G02813, MIR395c, MSR1, AT5G13970, CYP705A1, M10, RIP3, AT1G66900, AT5G65820, AT2G43260, AT1G54770, GASA5,
AT3G11490, AT2G24550, HVA22E, AT5G52760, HY2, MEF22, AT2G01023, ASF1B, AT3G04181, A/N-InvB, AT2G39640, AT1G70050, AT3G04050, AT3G57990, AT2G44140, AT5G40590, AT1G54520, AT5G48570, CYP72A9, AT1G66620, AT1G09040, AT5G41810, ERF4, AT1G63520, AT5G05280,
AT2G02570, RHD6, CYP707A1, AT1G69080, CB5-A, RTFL15, ANNAT7, AT4G10112, AT3G60961, RR23, AT3G56260, CYP71A15, AT1G53420, AT5G35460, AT5G03850, AT1G30795, AT5G38020, AT3G20490, AT1G48100, POLD4, AT5G28470, AT5G37980, AT4G02860, AT5G51650, UMAMIT38,
PLDGAMMA3, CuAO1, FdC1, AT5G08320, AT1G57540, AT3G23310, AT5G01300, AT1G10050, NIT1, IDL3, NAS1, CMT2, PAP12, LHY, MYB94, AT4G11750, FYD, NIP2, AT1G20310, AT5G01280, AT5G52420, BBX21, emb1211, AT3G45480, AT1G69890,
AT1G76728, AT3G59680, SCL13, AT4G20080, AT3G48205, AT3G54080, AT4G40085, AT5G65340, AT4G38052, AT5G54200, AT2G28671, AT1G04570, DOF2.4, SYN2, AT1G24210, TLP2, AT3G62499, MIR824, sks16, AT3G24614, PDE329, AT4G13190, RCI2B, EDS16, AT1G34020,
IRX14, AT2G44581, AT4G15053, AT1G23340, PPC4, AT4G28840, CYCA2;3, AT4G21060, IM, LBD32, AT2G16250, AT4G09620, FDM2, AT5G64870, AT2G40820, ARFC1, AT5G41992, AT4G10490, AT4G23870, AT5G46295, KOM, EXO70D1, AT5G46150, AT2G35208, NHX5,
AT1G07615, AT1G60410, AT5G59350, AT3G01202, AT4G20790, MAD1, CLPS3, GMII, AT5G45880, ERF8, AT5G01881, AT5G04020, AT2G04750, GSTU15, AT2G18630, AT5G38378, CDPK9, AT3G56770, GF14 PHI, AT2G46250, LHCA3, AT1G51230, TCP24, iqd9, GSTU4,
AT3G44150, ILP1, AT1G49750, AT4G25040, ROS4, AT4G13360, EMS1, AT5G16680, NRPB4, AT1G30680, AT2G16460, AT2G04810, JAL33, NDL3, AXS1, ATK3, XTH28, AT1G11110, PIF3, MES17, AT3G11405, DEG7, AT3G49030, AT1G44180, AT4G01670,
AT2G45290, SAH7, BAC2, NF-YB8, RR24, AT1G17665, AT4G13575, AT4G05630, IGPD, UEV1D-4, AT3G61180, AT1G73620, AT5G23400, AT2G18220, AT4G07786, AT1G76070, ATXR5, SAMC1, AGL97, 5PTASE11, AT2G44500, AT4G23520, AT1G80700, AtMYB103, AT5G55180,
GTB1, AGL95, AT3G29230, AT2G10931, AT5G40700, AT5G05570, VPS2.3, TBL14, TPST, AT5G42220, AT1G68200, DOF4.4, SWEET13, AT2G15020, AT4G29580, RBP45A, AT5G10560, B ALPHA, AT2G02550, RTFL4, AT3G28770, AT4G31740, UGE3, AT5G36200, BZIP17,
AT5G41630, GH3.17, AT5G39471, UMAMIT35, XW6, AT5G42000, Cand1, AT3G61960, RTE1, AT1G18700, AT4G29570, AT1G42430, ARO4, RXF12, EIN3, AT3G27415, PAG1, AT3G44780, AT1G13607, BBD1, CCR3, SUVH7, WRKY10, AT1G16670, AT2G03010,
AT5G64910, Tic20-IV, CYP707A2, AT3G56891, AT3G49440, AT5G47310, AT1G44820, AT5G24070, APRR2, AT2G15325, AT4G30400, BPM2, AT1G78410, AT5G59020, AT4G22060, AT3G23255, BGLU28, AT5G23930, AT2G06040, AT3G07380, BON2, AT5G02540, AT1G76350, AT4G17830, QUL1,
AT1G06860, AT2G27410, AT3G52800, AT3G13510, AT2G43440, AT5G44380, AT4G22940, AT2G25737, AT1G52550, CYP705A5, AT1G73770, AT1G72090, RKD2, BBX31, AT5G44940, AT2G20390, BGLU1, AT4G26460, AT1G52330, AT3G15080, AT2G19400, AT1G24200, AT1G03960, AT1G13990, AT3G16840,
AT2G34655, AT5G41350, CYP76C1, CRK13, CYP71B36, AT3G61480, AT4G13730, AT3G30840, AT1G11185, RBL1, MIOX1, SRFR1, AT2G25150, AT5G11930, RPT2b, AT1G27240, MUB5, AT5G37610, MYB122, GH9A1, SDR4, CIPK26, AT4G13690, AT3G63090, AT3G20510,
AT4G04730, AT4G39530, PIRL7, WRKY38, AT1G30690, BTS, SOT16, AT1G22230, ABCG35, ALDH12A1, AT2G17295, AT5G18090, AT3G58570, AT1G59800, BST1, AT1G79910, AT5G28491, GAE3, AT1G22651, AT1G01990, AT3G13437, TASIR-ARF, AT2G40110, AT4G12545, AT5G24316,
RHS18, AT1G30240, AT5G13350, MES10, AT2G03230, AT2G21840, AT4G23680, AT5G39470, AT3G21330, maMYB, AT2G24755, AT5G33280, AT3G05860, AT2G17760, AT2G17442, MPK7, AT3G44120, AT4G11900, AT5G42223, AT4G19750, MSRB5, BLH8, SS1, TIFY10B, NAP1;1,
XTH1, MIR169e, TCP20, AT5G18550, AT1G17620, AT1G03590, AT2G04620, AT4G19220, AT1G78820, AT3G60810, NCED6, PGSIP7, AT2G04690, FUT11, HA4, AT1G21560, SYP23, AT5G24610, UBA1, ACA5, AT1G35420, ARFB1A, IAA16, AT2G20400, J2,
AT1G67280, AT4G10700, AT1G77330, AT1G56610, AT5G49440, PGSIP5, AT1G23440, BGLU18, CLS, PROT2, BGLU16, AT4G11175, AT3G51940, AT2G26490, AT3G27090, AT1G56270, NPGR2, AT1G49900, MRN1, AT2G18690, AT4G32470, AT1G50970, AT2G16880, AT2G13463, GGH3,
CYP81F2, AT4G13210, AT4G39361, HVA22H, EMB1030, AFH14, AT1G62225, AT3G28780, AT5G26110, AT1G60525, AT1G26240, AT5G41140, AT1G75420, AT2G25500, NTMC2T6.1, AT4G00610, AT4G26120, AT1G31530, AT1G63640, AT3G15380, PFD5, AT4G30990, AT3G12880, KUF1, AT2G32150,
PAB3, HVA22F, AT3G44840, AT4G02120, FIO1, RL6, AT5G61290, AT5G06040, AT1G73200, ATA27, AT5G53486, LCR60, AT5G14120, AT4G08790, UBP9, AT5G22390, AT4G14390, PUM15, AT1G22550, AT1G78310, FEZ, AT5G37150, AT1G45243, NF-YA10, AT1G59740,
NSL1, AT3G46470, ABCI21, SEP3, UBP4, AT1G06440, CYCD3;3, AT1G54775, AT3G04560, AT1G77682, AT3G48209, AT3G26930, KCR2, AT5G17233, MC7, AT1G55840, QWRF2, AT3G17830, AT2G37840, AT1G78460, AT1G70640, NOI, MYB39, TSC10A, AT1G31940,
IRT2, FBS1, SPS2F, AT1G62020, AT3G04440, AT1G73920, AT3G07950, CPK20, AT1G34300, AT3G43120, AT3G01325, AT5G03050, AT5G40060, AT3G02880, AT2G22060, AT3G60660, NPG1, LCR69, EMB3010, AT3G04390, AT2G18070, AT2G31420, BPEp, AT1G11765, AT4G02410,
XPB2, IQD27, AT3G58560, MYB100, AT3G27990, MIR397b, AT1G19200, AT3G62110, CYCP3;2, AT1G27540, AT4G12190, AT2G46170, PPD1, SAG12, CP1, AT5G43020, LCR67, SAC51, AT3G03828, IDL1, AT4G02733, NSH5, FUG1, GRH1, AT1G32090,
SHM1, AT3G55190, SWI1, AT2G30505, UBQ8, NAC083, AT3G16780, CRLK2, ATERDJ3B, AT5G45560, PIP5K1, AT2G18420, AT5G44860, TLP18.3, AT3G42770, JAZ3, MYB112, ATL3, AT5G01120, AT5G40645, AT1G03660, AT4G15470, KEA4, AT1G47970, AT2G36815,
AT4G29654, PHT4;6, AT2G40310, AT1G09060, FVE, mtHsc70-1, AT5G25960, AT4G25400, AT2G26680, AT5G02530, AT5G59930, AT1G35183, JAZ1, APE2, AT1G24620, UPS5, AT1G26930, AT4G31410, PIN3, AT5G47060, AT1G62780, AT2G23834, AT5G01430, WIN1, CCC1,
HB18, PPR596, GAUT9, UMAMIT43-psi, LHCB2.2, AT4G11450, AT1G79170, Cand2, AT4G11430, AT4G00315, AT5G44080, VSR3, KNAT7, AT5G44286, AT5G42950, SHB, DAR3, AT5G13500, AT4G16765, AATP1, AT5G27750, AT3G23840, PP2-B5, AT3G52605, AT4G14403,
AT1G62330, bHLH34, AT1G34570, AT1G78140, AT2G29780, AT1G66530, cwINV4, AT3G59830, CYCD1;1, ATRX, AT3G15670, AT1G53080, AT2G22520, AT1G77800, AT2G43250, RTFL12, AGL86, AT4G16070, SAMTL, AT-HSFA5, AT2G35430, AT5G38300, AT1G27020, VAB3, AT5G01380,
RAPTOR1, AT3G55720, SDP6, AT2G03667, CYCA3;4, NET1A, XTH14, ROPGAP3, AT2G18210, AT1G29880, AT4G12490, BGAL5, AT5G01870, KEA2, AT1G56553, AT1G73430, AT2G26110, AT3G25610, Plsp2A, AT5G45310, NAC100, AT4G18596, EBF2, GLR5, CXE18,
AT5G12236, BGL2, AT5G11412, PIP1A, AT5G13070, RING1A, FBS4, AT1G69570, WRI4, AT5G43401, MKS1, AT2G03410, AT1G54500, SARK, QKY, CKL2, AT4G29270, AT5G38690, AGO3, WIN2, AT2G46140, IBR3, AT5G48790, NF-YB1, ECHIA,
AGT2, TTL4, AT3G46610, AT3G51130, AT3G43900, GAUT13, NRPA1, EXO70G1, AT2G25190, AT3G49300, AT1G31780, GRF3, WPP2, cwINV6, JAL22, BIP1, TTL3, RLP45, AT4G00651, AT4G10603, AT3G57470, NRPD1A, AT4G18150, AT5G41180, GAUT15,
AT4G00420, AT5G63905, AT4G02830, AT5G13917, CYP79B2, AT1G66310, SERAT2;1, MDAR4, AT4G17483, AT3G03730, PHS1, ADR1, RNS1, AT2G14440, AT1G12150, AT1G64583, AT5G13660, AT5G64690, SCRL4, AT1G24148, AT3G49220, AT4G00895, HXK3, AT2G05590, AT3G25590,
AT5G07360, NAC069, WRKY47, CRF1, AT3G28660, AT4G18300, AGP24, AT4G10810, LGT9, AT3G30778, HDA6, AT1G26761, BOR1, AT5G46560, PAP6, AT1G14550, AT4G00124, DFR, LCR17, PAB5, AT2G39865, AT3G45540, CPK21, PEN2, AT5G38210,
AT5G54420, IAMT1, PTR4, AT5G46325, AT5G25940, LSU3, IAA20, AtPOT1b, AT2G25450, AT3G31430, AT4G26790, PSY, AT5G55100, AT2G16575, AT1G53025, AT3G22410, AT3G53668, AT5G19729, AT2G42390, LURE1.5, AT3G05610, AT2G31730, NAC050, 4CL5, AT5G35525,
LEP, AT2G30310, SS3, EIN2, RING, GID1C, AT1G43665, AT4G29630, ATG8D, SCPL11, HUB2, AT3G01940, AT1G72350, AT3G55420, AT2G47530, AT1G13670, MDP40, LCR26, AT3G17350, GATL7, AT5G04830, REV, ABCG18, AT5G22550, SRO5,
AT5G28300, LPLAT2, AT3G44430, AT1G77885, AT3G13900, ENODL1, MGDC, FOLB3, AT1G77610, SOS5, AT4G13720, LHCB2.1, AT5G20820, AT1G43610, AT1G29620, PSK3, AT1G58280, AT1G20590, At17.1, ACX5, CYB-1, AT1G13130, MS2, AT3G08030, MIR849,
AT4G30450, AT5G19130, AT5G40790, AT2G43445, MPK2, AT3G58250, AT1G55270, NAC045, AT5G23390, 2-Cys Prx B, AT5G38810, AT5G56400, NFU3, RBE, NADP-ME2, AT2G15440, AT3G12915, AT5G43822, AT5G47390, AT4G15765, AT4G30350, AT1G47317, AT3G10510, EXLA3, AT4G35870,
AT1G47380, PUM6, AT4G08455, UBC25, LOH2, AT1G62320, RHB1A, RIE1, SEX4, AT3G02890, ATSYTF, PLDALPHA2, AT1G60900, AT4G00290, AT1G76065, AT2G42030, AT5G52740, ARF11, AT5G51260, UMAMIT46, AT3G56230, AT5G26700, AT5G27860, TOPP3, ACI1,
AT3G20590, AT5G25000, AT3G16330, AT4G23030, AT3G16117, PIP3, AT1G14780, MPK17, AT2G40745, AT5G03930, AT2G24945, AT1G63480, AT5G15790, AT5G39370, AT5G25950, AT5G17847, AT4G26310, UXS1, EOL1, AT2G35680, bHLH104, AT5G48970, AT1G49310, AT3G43980, AT1G70040,
AT4G10160, AT3G24210, PI, ARAD1, AT1G61930, CIPK12, AT3G60780, AT3G44570, AT3G25727, WRKY12, AT3G47480, AT5G59230, AT3G01450, AT1G60970, AT5G28560, AT2G22340, ABCG10, AT4G36430, TRY, LTP6, FBA8, ATX1, AT3G57630, RTFL3, AT1G77992,
Kin3, AT1G23300, AT1G12855, ABCF2, AT5G53730, AT5G14480, GYRB3, AT5G43520, TRM21, ARF22, RGXT1, ORP3C, HB33, AT5G66650, AT3G02250, AT4G23370, AT1G70790, eIFiso4G2, AT3G62097, DiT2.2, AT5G62890, DEG4, AT1G02700, AT1G24480, AT3G62950,
AT3G06410, SK2, AT4G17430, ATERDJ2A, AT3G24120, GLUR2, AT1G43000, scpl5, YUC4, BOP2, AT4G29103, AT1G49730, AT2G46930, AT2G28680, MIR390a, MKP1, AT2G14500, MYB118, AT5G03920, AT1G63110, LPR1, AT3G21590, AT5G37473, TBL23, VHA-A1,
AT3G19430, ERD3, AT4G15770, AT4G22214, AT1G07210, AT1G19396, AT3G11950, AT1G26330, AT5G39010, AT3G02160, AT5G54540, AT5G67220, NAC011, AT3G26380, bHLH39, AT4G23895, AT4G18395, AT2G40560, MAP70-1, MYB22, HMA5, AT5G42325, AT3G62570, RAP2.4, PGAZAT,
AT5G60945, SRF3, TBL34, PERK4, SHA1, AT4G03200, EME1B, emb2739, CHIL, AT4G34588, AT4G26470, GTR1, AT2G34320, AT1G62840, AT2G30670, AT2G38152, AT3G59890, MAG2, AT1G51130, RALFL13, CYP79A2, AT4G14160, CYP71B25, D27, AT4G11570,
NIP4;2, AT1G10770, AT3G08530, AT3G30841, AT5G48655, MUM4, AT3G51090, DEG6, AT1G65200, AT5G24600, UBP12, AT3G55890, AT1G58225, PGL34, CVL1, AT5G66817, AT3G49450, AT1G07750, MYB3R-3, AT1G03020, AT1G15540, AT3G30430, PLT1, AT1G67148, AT1G77260,
AT3G18952, AT2G46050, AT3G62336, LCR22, AT4G33720, F3H, AT4G14385, LCR45, AT5G14790, AVA-P4, EMB3135, AT5G52070, AT3G02740, AT2G20597, YSL3, AT4G23350, AT5G11130, AT5G40155, AT5G18260, PROPEP6, AT1G28700, AT2G21780, MYB58, NUDX27, AT5G18230,
AT2G16955, AT5G51680, AT3G17430, AT5G43190, AT1G45403, AT5G50840, CYP71B35, AT5G46840, HB30, APC10, AT4G36820, GGP1, AT1G72580, AT5G59990, AT5G24880, SCRL2, AT1G73110, PUB19, ACA11, SCRL17, LON2, AT4G31640, AT1G26890, RTNLB13, MTPB1,
AT1G28375, AT1G08985, AT5G63290, SNF7.1, AT1G57780, HSFA1D, CYP71, AT3G24790, AT1G69828, ZFN2, ATCSLB05, DCP5-L, WRKY29, AT2G12475, AT3G10330, AT3G14240, AT3G22570, AT1G43770, AT3G20870, AT1G02630, PWD, AT2G28730, CP5, AT3G19895, NF-YB2,
MAP1B, AHL19, AT5G35945, CYP716A2, AGL53, SCRL24, BEN1, AT3G55180, AT2G47610, AT2G14690, AT1G32337, AT1G80180, AT1G52200, XGD1, AT1G72510, PMT5, RSH1, AT2G03780, AT1G68250, WNK8, AT1G62070, AGL99, AT1G13755, AT4G18335, ATPI4K ALPHA,
AT4G01245, PAN, SDE3, MYB33, AIG1, CBP60G, AT3G27520, TCP14, AT1G19410, AT2G38710, AT4G16045, AT4G08230, CYP81F4, AT5G59790, FMA, XTH16, AT1G64830, AT1G49360, CLASP, AT4G33740, AT1G54460, AT5G61660, GS2, SUC2, AT1G15530,
AT5G24430, AT1G43720, AT3G01250, LIG6, MIR167c, AT1G33780, DR4, F8H, MYB9, AT5G59055, LUP5, AT3G19440, CYP82C4, AT2G16405, AT1G11620, BBX18, AT2G38010, TADA, AT3G22230, AT3G13435, AT5G10990, PMSR3, OEP37, AT2G21850, AT1G73480,
UGT72E2, AT3G24513, ATL15, MAP70-2, AT4G39955, AT2G28330, AT4G13320, AT2G25409, AT4G11030, WRKY69, AT5G20225, NAS3, J11, MYB105, RALFL22, AT2G04370, AT5G51770, VIM2, AT1G51520, AT1G11593, AT2G18140, AT1G62770, AT5G45840, BGAL8, AT4G18070,
AT5G62440, ISU2, AT1G59570, MYB27, ECT10, AT5G42640, TBL27, AT2G25420, REF6, AT5G04000, AT1G70020, AT2G14760, AT5G65040, HDG2, AT3G02840, AT1G29010, AGO4, PYL1, AT4G12770, AVP1, CORI3, AT1G73470, ROPGEF13, AT4G22750, AT1G26771,
AT1G77830, AT1G16510, AT2G14700, AT2G26730, GGT2, AGL26, AT2G36860, AT2G29340, TPR3, AT3G44718, AT1G12530, AT3G60680, NAP12, AT2G05970, RPL18, AT3G23760, AT3G27900, AT1G53040, AT1G63210, AT1G12340, AT2G26267, AT1G55050, AT5G35690, AT3G44090, SYP132,
AT1G47389, AT3G46310, AT1G53400, AT1G62886, ATG13, AT1G11210, EIF2 BETA, AGK2, KNAT2, AT3G48860, BGLU27, IAA2, WRKY49, AT5G38005, PAL2, AT5G61720, AT5G03620, ARA6, AT5G01712, DRP3A, MAPKKK7, AT5G08440, AT5G66220, AT5G65166, ACP3,
GLN1.3, AUF2, RAD23D, AT1G67330, AT5G43260, AT2G07180, AT5G62560, CPK1, AT2G32275, LRP1, AT3G43180, AT2G07521, AT2G20619, AT3G44935, MS1, AT3G32052, AT1G17744, LSH6, AT5G15120, AT1G23050, AT1G08592, PBP1, AT5G62260, BLH6, AT1G19450,
ADF3, AT1G75370, AT3G59370, AT1G33055, AT1G73630, AT2G33830, PPDK, TRZ1, PGL4, AT5G56370, AT4G19500, ATTPPA, NIA2, NAC067, AT1G50050, AT2G46150, AT4G12540, AT3G54760, AT5G11610, FMO GS-OX2, SKS2, PEX10, AT1G52460, ZW2, AT1G65920,
AT2G19010, LCR42, AT1G49700, OCT2, TRM17, AGL98, AT4G36945, DOX1, AT3G22072, RPA, SAG21, AT4G07390, PES1, AT5G13340, TOPP8, NSH3, AT5G60730, AT5G47900, AT2G22530, SKIP2, AT3G11780, AT1G51355, AT2G28360, AT1G55380, CIPK25,
AAE7, TUA3, CLPB2, CYP76C7, PUB39, AT5G63640, AT5G40460, DTX35, AT2G44020, AT3G11870, AT5G54531, AT5G05640, AT1G05930, ATL9, AT1G78060, PLL3, FAR7, AT1G70518, AT1G55040, AT5G48140, EER5, AT5G40710, AT3G24612, AT1G77746, EXPA5,
AT1G48190, AT2G14710, KAN, AT5G56050, STOP1, G6PD1, AT5G12323, AT2G46308, AT4G05140, AT4G10720, AT1G08220, MIS12, AT2G19700, AT3G45690, DTX1, FAR1, DAW1, ERD5, AT2G40070, AT2G40390, AT2G19980, AT3G50520, GPT, AT5G19485, AT1G32700,
OTP82, GME, EDA5, MYBR1, AT1G64800, AT3G12775, AT2G04675, MBD7, EDL2, GN, GTE4, AT4G33910, AT2G25970, NEK1, UMAMIT21, TLP10, BCB, AT1G60750, PKL, AT5G23240, AT1G61260, AT2G40760, AT1G14686, AT1G75970, ATNTT2,
EXO70A1, AT4G00890, AT4G39700, PRA1.F4, BIN2, RAP2.10, CPK25, AT4G10820, TIC55-II, AT5G32440, PHV, AT5G59662, TGA1, emb2734, AT1G54650, TOPP9, ERD14, AT3G27825, AT4G17690, AT5G48175, AT1G17400, VAB2, AT2G18370, AT4G05040, CERK1,
AtHB23, AT5G17580, AT1G19320, AT4G07380, AT1G66430, ckl12, AT1G54070, FHY3, AT3G15115, GONST3, AT5G08315, YUC2, AT4G12780, AT5G65540, ECT8, AT3G55672, AT4G17720, AT2G21560, AT4G38860, TBL43, SPT16, AT5G17190, HEXO3, AT4G18975, DL1B,
AT5G05070, AT1G69060, PTR1, TCP8, AT3G01230, SUS1, AT3G01190, AT5G12880, AT1G34160, AT2G30430, AT5G38200, ALY2, MYB47, AT1G32570, LpxD1, AT2G30600, ARV1, AT1G29952, AT2G01690, AT4G32285, AT1G50630, AT3G51750, BAM7, PPOX, AT1G55430,
AT5G38830, AT5G18610, AT1G62060, AT3G51400, AT5G14130, SEH1H, AT2G44340, AT1G21660, AT5G26670, CARA, AT1G30670, AT1G33950, CAM6, AT1G30280, AT5G64250, AT3G49200, FSD2, AT5G15570, AT1G56230, AT3G56270, ING1, AT5G60964, AT2G03931, AT5G17950, TAG1,
AT1G77530, APRR6, DEL3, CLE6, CPL5, AT5G51910, AT5G19590, AT3G16710, LTP4, AT3G45470, GA20OX4, MIR845a, CM1, AT1G47813, AT5G39730, YUC6, AT1G52050, ACR5, DGK5, AT2G17410, AT1G28400, AT5G44060, AT5G44970, AT4G19645, TPS02,
AT1G22110, AT4G09300, AT1G03010, AT4G01400, AT3G50030, AT1G19710, GA20OX1, HIPP25, AT4G02715, NRT1.6, MES18, ABCG23, PTI1-4, AT5G52490, AFO, AT3G52920, AT5G35120, AT3G17920, AT5G55350, AT2G30120, AT3G07150, AT3G44820, FMO, FIS1B, AT4G16745,
AT3G61660, ckl10, AT1G61890, AT2G30230, AT3G50620, PGDH, AT3G29255, ABCG24, AT1G51330, AT2G25310, AT5G13560, TSD2, AT4G16850, SQE2, BPS1, AT2G25560, AT4G14300, AT3G32180, DFL1, sks17, AT3G28650, SIGF, LEC1, AT1G73740, KP1,
IAA31, AT1G16905, AT5G44020, AT1G68420, AT5G37560, KUP9, AT2G23520, AT5G15070, AT5G46190, AT2G45590, AT1G36960, AT3G10040, ATH9, AT4G23720, AT2G23230, AT3G15605, P4H5, AT5G35570, AT3G28440, CXIP4, AT4G02100, CRK42, AT5G61670, AT2G33710, CIPK8,
AT5G45290, PUP4, AT3G16120, AT5G20000, HB17, AT2G01800, AT4G31340, AT2G16930, AT1G11780, AT3G56740, MES16, AT1G71520, HSD3, HCF101, AT1G08760, AT1G68140, LAX3, AT5G15080, AT1G55990, AT2G17110, AT1G67820, AT5G14370, AT5G53592, IND, AT1G09710,
AT1G43667, TPPD, AT4G19920, XTH4, AT5G35605, AT3G50560, BOU, AT5G59670, TLP11, AT5G22870, AT1G47670, AT1G52100, SLOMO, AT3G25280, AT4G09830, AT1G07970, MSR2, AT2G41160, AT1G28100, PBB1, AT1G30020, ARF20, CYP86C1, SOS3, AT2G39795,
AT1G23201, PUB29, AGL48, SUR1, AT4G09810, DAF1, AT1G32190, AT1G49960, SPO11-2, ATXR2, AT1G64618, PROPEP2, ORP2A, AT4G18570, NRPD2A, AT3G13700, AT3G15536, MIR869, AT5G28960, AT5G53610, AT3G03560, AT3G23175, AT3G15900, AT3G27416, SCRL16,
WRKY3, TRM26, UBC13, AT2G42470, AT1G28600, CPZ, AT1G06060, PP2CG1, HAP8, AT5G41970, AT1G03982, AT1G49490, AT5G52840, AT4G10890, AT3G28900, DML2, AT5G37650, AT5G24010, AT5G46873, KOB1, AT1G45332, CAD6, COW1, AT1G63300, AT4G13040,
SBT4.13, ALS3, AT4G36850, AT1G57565, AT1G14710, AT3G20030, DEG13, AT1G22767, PPR40, AT3G25930, IAA9, CPK4, AT2G39210, AT1G52780, AT2G43470, AT3G17710, ROPGEF7, AT1G61910, AT5G55430, NHX1, ATL8, LARP1a, AT2G15910, AT2G18940, EMB3011,
OPT2, AT5G64480, AT5G37000, AT5G59100, AT1G69250, AT4G17790, PIRL6, CPK9, PAO2, PXMT1, AT4G32920, AT5G11460, AT3G17160, AT5G11240, AT3G53670, LRL2, AT1G62950, AT5G53144, AT4G13160, AT1G78810, AT3G17580, AT3G01880, AT3G30730, AT5G56560, AT2G10608,
AT4G34630, BUB3.1, AT5G23700, CPK15, BXL2, AT4G26340, RCI3, AT4G07515, CYCB1;5, MYB73, AT2G03320, ANAC087, AT3G27290, EXO70D2, ADS2, YUC1, AT2G24617, FOLB2, RK3, KU80, SBH2, CIPK4, AT4G35165, AT3G49040, HDK,
AT2G18600, ORP1B, AT2G05410, COR15B, TRM11, AT1G24130, AT5G23535, AT2G16050, AT3G27590, HLS1, AT4G22630, AT5G67245, AT3G16555, SFH3, PKP-ALPHA, AGP16, AT1G20735, COX15, NHL3, AT3G18700, AGD1, AT3G06868, AT1G73660, HHP5, AT5G55900,
AT4G08520, ADF1, AT5G60090, AT4G23780, AGL92, AT1G29951, AT3G03550, AT2G42040, PME2, SCO1, AT1G22065, AT5G37470, CYP72C1, AT2G41050, SRF6, AT5G49900, AT5G52160, CIL, HD2C, AT1G60580, AT1G24145, AT5G14290, AT2G05330, AT2G37610, AT4G16695,
SRS4, AT1G77525, AT5G40680, AT1G49740, AT1G11640, AT1G53265, AT3G57890, AT2G46630, MIR842, MIR417, AT5G50860, CID10, AT1G09160, NAC082, MYB98, AIR1, AT5G42430, AT5G42232, AT1G49790, ABCC2, AT4G12000, AT4G32950, MYC4, JAZ6, AT1G02300,
FT1, AT2G44304, AT1G33090, AT5G38350, BBX26, WRKY54, WAVE5, UVR3, AT3G25805, AT3G18230, AT2G43140, AT1G61688, WSIP2, ACS5, AT2G45750, CYP81K2, AT5G46220, AT1G65830, AT2G10930, AT5G16170, ABC4, MYB99, AT1G19600, AT5G47490, AT5G17730,
AT1G51645, AT4G18340, PEN1, AT4G26385, FPA, AT5G49370, AT1G76820, AT4G17210, AT5G63270, AT3G24020, AT5G37480, AT5G63300, AT4G29700, AT3G47190, AT1G76720, AT2G10921, GRL, PP2-B4, AT5G19710, PSAE-1, FAR8, UBC8, AT3G06130, CYP94B1, GSR 1,
AT5G39520, AT1G51320, ILL5, CSLC12, UMAMIT22, AT4G16200, AT3G01870, AT1G10652, AT3G27770, CR88, AT2G37050, AT2G34730, AT3G11960, AT4G10030, SAP, COBL10, AT3G05000, TBL41, AT4G25780, AT3G24840, CPK30, MIR169g, AT5G56220, AT4G31430, YUC7,
AT1G77580, SCL14, AT5G49680, UMAMIT30, AT5G24000, DRNL, Prx37, SK14, AT5G22400, LUL1, AT4G05250, AT4G01960, AT1G53635, AT3G26720, AT2G42100, CYP718, RLK, AT4G04960, NUA, TUBG1, AT2G17990, AT1G70740, AT5G24460, AT3G42870, HA9,
AT2G15260, AT5G11220, INT2, SEN1, AT3G07010, AT3G49000, AT1G22470, AT1G47810, GRXS17, PAR1, AT5G49870, AT4G08555, UCL1, AT3G61930, AT3G22800, CKX7, SGR5, CYCP4;3, AT1G30090, BGLU40, NTMC2T4, PCK2, ELP1, AT3G28950, AT3G25750,
AT1G62970, GPAT7, AT3G10290, CAT3, AT1G44050, AT1G73760, CLC-A, AT5G45120, AT2G24870, AT3G27884, bZIP7, AT5G34780, MYB11, AT2G12935, AT5G65535, IQD19, AT3G25790, AT5G25360, AT4G13450, AT4G17453, AT4G04760, AT1G66250, AT4G05160, GDU3, AT2G25640,
AT3G05980, AT2G03500, IDD11, AT5G06770, GDAP1, AT1G23390, ALB1, AGP1, AT1G72880, RBOHA, AT3G25270, AT4G01130, GLX2-5, AT4G30170, AT1G32740, CYP71B37, AT3G55590, RLP51, SGS3, ATMS1, MNP, AT1G29950, CAM3, AT3G49490, RABA2b,
AT1G30660, CBL1, CLV2, AT5G61240, AT4G09060, MIR166a, AT5G50801, STP4, AT5G58520, AT5G02930, AT3G13480, AT5G15680, AT2G36810, AT4G09170, AT3G61300, AT1G26790, AT5G06330, AT1G53560, EHD2, AT4G35985, AT3G49810, AT1G08170, LCR53, EXPA9, AT3G55573,
NUDX1, CRF5, SWEET11, CYP702A2, AT5G52020, AT3G61118, AT1G73320, APR3, AT5G43175, cPT8, CYCJ18, NGA1, AT2G37650, AT4G13580, AT1G20240, UBC37, AT5G42290, AT5G47020, AT3G28570, AGL80, AT1G57760, ACS, AT2G03930, YLMG1-1, SCPL27,
AT5G22560, AGL33, ACT12, MIR164c, CYCA3;3, AT3G20180, AT4G27270, AT5G04160, AT3G56780, AT5G32470, AT1G11920, AT3G60320, AT4G21366, AT4G09070, SMG7, XRN2, UBC9, AT1G72540, AT5G16160, AT3G53360, GolS4, AT5G16590, AT5G53205, RCF3, AT1G01240,
ZF3, AT4G32240, AT1G20600, AT3G01950, AT3G29050, AT5G51340, SMT1, HXK2, AT3G54930, HDA7, AT5G54360, AT5G51310, GTE7, AT5G62510, AT2G33490, AGP15, OFP1, AZG1, AT5G46550, AT4G31930, UBP20, LBD18, CAM5, bZIP75, WSD1,
AT4G26820, UBP19, AT1G26620, AT1G53190, BGLU4, CNX1, LNG1, ARA4, AT5G25400, AT1G21730, AGP7, NCED2, AT4G02940, RIC6, TKI1, CSLB06, TET11, KRP2, AT5G38610, AT3G46570, AT5G18130, AT3G17480, AT4G08267, AT5G48657, AT1G80470,
AT5G05650, HCC2, AT3G10595, AT3G49710, FRO2, NTT, AT1G59550, AT5G39365, AT5G19175, AT4G31510, AT4G17215, AT1G63590, AT3G55230, PTB3, NRPE3B, AT1G18390, ABCB1, AT2G20230, CYP714A1, AT2G28625, AT2G34340, NST1, NUDX25, AT3G07910, LPPepsilon1,
AT5G03345, AT5G45428, DGK2, AT2G25510, SLP2, CML23, AT3G17060, AT4G10390, MUR4, ATP-PRT1, AT3G53342, PRA1.B2, MAP65-5, AT5G42930, EIL3, CYP705A32, TS1, CPSF160, AT3G61170, AT5G41830, AT4G30470, AT4G20100, AT3G59430, AT4G19480, AT3G27050,
CASP1, AT2G03380, AT5G03330, AT3G27250, AT5G05030, PHOS34, AT2G01560, AT1G59710, PRA1.H, AT2G17740, AT4G10870, AT1G10040, PCFS4, NF-YC6, APR1, AT4G33150, AT4G39345, NRB4, AT5G47980, AT3G07320, AT5G05350, AT3G01326, AT3G16080, AT2G41060, XID,
TPS21, AT4G39363, AT4G01925, AT4G09630, ENODL12, CYP708A1, SAL2, AT5G23650, AT5G50330, COPT1, AT1G77310, EDA11, VAMP725, AT5G62650, AT5G12400, AT2G22802, HDG11, SFC, AT1G72700, AT1G27120, AT5G08360, GolS2, AT4G14980, AT5G22890, AT4G32620,
AT5G22090, LBD29, AT2G44410, AT3G13950, AT2G05635, PRK4, CPK27, GPAT4, HRS1, AT4G23000, EXO70E1, UCP5, AT4G12617, CCB3, AT2G30115, AT1G05925, QS, AT5G67610, CSLA14, AT5G64460, AT5G48740, AT5G60710, AT2G24060, PAO4, HAG1
